resistance to chemicals: decreased (3-chloro-L-alanine)
Saccharomyces cerevisiae S288C, Saccharomyces Genome Database phenotype annotations

Parent terms: is a resistance to chemicals: decreased

Genes whose perturbation gives this phenotype (2):
- LDB19 (Ldb19p): null, large-scale survey PMID:10407277
- RCY1 (Rcy1p): null, large-scale survey PMID:10407277
